intestine
Homo sapiens, Harmonizome dataset TISSUES Experimental Tissue Protein Expression Evidence Scores

The tubular part of the alimentary canal that extends from the stomach to the anus. (BRENDA Tissue and Enzyme Source Ontology, BTO_0000648)

Set type: tissue
Association: protein-tissue associations by integrating evidence from experimental studies
Measurement: association by data aggregation

Genes (2163):
DDI1, NRIP1, HSPG2, CEBPB, BFAR, SPTBN2, SPTBN1, APOB, TAF1, FLNC, NUMA1, GPI, NHERF4, CCNB3, NCF1, AHNAK, ERGIC3, CALM2, TAGLN, RPL12, ENO1, GHITM, XRCC6, FTL, REG1A,
HLA-B, HLA-A, EZR, GDI2, TUBA1C, TUBA1B, EEF1A1, CALR, CCNI2, DCN, RFPL4A, CD24, NCOA1, HNRNPA1, HSPD1, TPI1, CTSA, CTSB, CTSD, UBA1, LYZ, NACA, RPL7A, CDH17, YWHAB,
YWHAE, RPSA2, PPIA, HLA-DQA1, EPCAM, FOS, MUC13, MUC12, RPS24, RPS20, TMBIM6, DRD4, TMSB4X, WDR1, PGK1, CKAP2, OS9, HNRNPF, EEF1G, RPL8, RPL9, RPL6, RPL4, RPL5, RPL3,
SCD, ITM2C, RPL7, IGHG1, PTGES3, NOP53, ADAMDEC1, HSPA1A, PRSS8, RACK1, FHL1, FTH1, FLNA, PRKCSH, TUBB, PI4KAP2, CTNNA1, PTTG1IP, B2M, PSAP, APP, IGFBP3, TXNIP, CLIC1, SRRM2,
ATP5F1A, LMNA, PDCL3, KRT8, LGALS3BP, ACADVL, SKAP2, DES, ATP5F1B, NHERF1, KRT19, KRT18, IGHV1-69, HSPB1, PEDS1, HDLBP, CD177, AGR2, NAP1L1, DDX5, HLA-C, SLC7A5, HLA-E, ACTB, UBC,
DAZAP2, TNFRSF10B, CLCA1, PKM, NONO, EIF3C, EIF3D, TKT, EIF3CL, CCNC, GSTP1, SDHA, HMGB1, EIF3H, EIF3L, ANXA2, PYGB, PFN1, PSEN1, SELENBP1, SMTN, SPINT2, EEF1B2, ALDH1A1, RHOA,
IGHA1, TLN1, P4HB, STEAP2, IGLC1, MYL6, ASNS, GRN, ATP1A1, RAC1, VCL, VCP, LGALS4, JCHAIN, CAP1, HSP90B1, FN1, GNAS, C1S, EIF1, S100A6, LUM, RPS3A, HMGN2, MDM2,
GANAB, CD74, TPM1, GAPDH, SLC3A2, EIF4G2, EIF4G1, TACC2, RPL32, ATF4, RPL23A, BSG, TSC22D1, RBMX, TGFBI, YWHAZ, CCT8, CCT3, CCT7, CCT5, RPL27A, PGAM1, HMGA1, OLFM4, RPL13A,
RPLP1, RPLP0, MUC5B, HADHA, MCM7, SQSTM1, FCGBP, KRT20, SLC25A3, HUWE1, PDIA3, MUC2, TXNDC5, ACTG1, ACTG2, QARS, SLC26A3, NPM1, SERP1, RPL41, CSRP1, RBM12, MAL2, ELF3, LDHA,
LDHB, CFL1, UQCRC2, SRSF2, PIGR, NUCLEOLIN, REG3A, EEF2, RPS11, RPS10, RPS16, RPS14, RPS19, EIF4A1, EIF4A2, CLDN3, CLDN4, SNX22, VIM, AP2M1, CSDE1, COL1A1, ARF1, SMARCA5, COL6A3,
CKB, HSP90AB1, MIR1244-1, RPL14, RPL15, RPL17, RPL10, RPL13, RPL18, RPL19, MYH11, PPP2R1A, A2M, HNRNPA2B1, C1QL3, SPARCL1, GSS, GSN, PABPC1, NDUFV1, LAMA1, LAMA3, LAMA5, TSPAN3, TSPAN1,
TSPAN8, HSP90AA1, HSPA8, RPN2, GCG, RPS4X, SLC25A6, RPS6, RPS5, RPS3, RPS2, RPS9, RPSA, RPL28, RPL22, SLC1A5, CEACAM5, CEACAM7, CEACAM6, AHNAK2, ACTA2, MGAT4B, TPT1, MYH9, APLP2,
GPX2, EIF4B, RPL10A, USP1, ALDOA, VMP1, ERGIC1, CALM3, CALM1, GCNT3, SEC61A1, PSMB8, CHMP4B, MTCH1, ODC1, RPL18A, ACSS2, ILF3, ILF2, LAMB2, MPHOSPH8, XRCC5, SERPINB1, SERPINB6, KLHDC3,
MMS19, ACTN1, ACTN4, RAB6A, GDI1, HGSNAT, SERF2, COX5B, LGMN, ADIPOR1, APEH, NFYC, H1-4, CKMT1B, SLC38A1, YBX1, STIP1, UBA52, CTSS, ACOT13, SYNGR2, CHCHD2, DEFA5, STRAP, CNBP,
YWHAQ, PPIB, TDP2, RRM2, DCTN2, DCTN1, ITGB1, ITGB4, RAN, SNRNP200, MAP4, AARS1, XBP1, MUC4, HDGF, FDFT1, IGF2, DYNLL1, GPS1, GLO1, ZFP90, SNORD1C, COL1A2, WBP2, COL6A2,
DSP, CAPZA2, RPL37A, FOXRED2, RPS27, RPS25, RPS23, RPS28, RPS29, TMBIM1, OXA1L, TMED4, TMED2, HNRNPU, HNRNPK, HNRNPC, CD55, CD59, GTF3C5, GARS1, EWSR1, OTUB1, OAZ1, EEF1D, TMEM69,
ITM2B, KLF6, KLF5, LCN2, EPRS1, ECH1, NOX1, LAPTM4A, S100A11, S100A10, PSMD8, PSMD3, HDAC1, ATIC, PMM2, IGFBP7, IGFBP4, BRD2, VIL1, H3-3B, H3-3A, CCL21, RAP1B, FOXH1, GLB1,
UBE2D3, TM9SF4, TM9SF3, FUS, KPNA2, KARS1, TMEM59, GMDS, LSR, PRPF8, PMEPA1, TMSB10, QSOX1, TRIM28, PPDPF, MYL12A, CANX, SEC11A, MAEA, AHCY, ARMH4, DDX39B, STARD10, NOP56, ETS2,
SHMT2, JUN, JUP, WARS1, CTNND1, NPAS2, UBB, APOL3, LCP1, OGA, LAMP1, PARP1, BRI3, PTBP1, TICAM2, ARL6IP1, SPTLC1, TMEM45B, LY6G5B, BTF3, GPNMB, UBR4, CLPTM1L, CAPZB, EIF3A,
EIF3B, EIF3E, EIF3F, DNAJB1, SAE1, COL12A1, ANXA5, ANXA4, CDC20, BCAP31, GPRC5A, BANF1, HYOU1, DDX56, GNB2, CALD1, FLNB, RAB7A, HNRNPH1, HNRNPUL1, ANPEP, EI24, ZFP36, SNX17, CTDSP2,
SPINT1, SPARC, PRDX6, PRDX3, PRDX2, PRDX1, IFI27, FXYD3, RHOB, HIGD1A, NPR3, HOXB9, EIF2S2, ECHS1, ENG, SET, RNASE9, TOMM20, RPL37, RPL31, CNDP2, ENC1, FLOT1, NDUFB8, PHB1,
GPA33, GAD1, MYL9, MYLK, GORASP2, SURF4, ASS1, MYO1C, LGALS3, BMP4, CHD4, ZFP36L2, DBNL, B3GNT3, HLA-DRB1, SLC44A4, TPX2, NAPA, SEC24C, COPZ1, RUVBL2, TFRC, CCDC39, DDOST, CD63,
ETNK1, CA12, NQO1, SHISA5, TPM3, TPM2, CCT6A, PERP, VARS1, CD151, HPGD, RPL38, RPL35, RPL30, PLPP2, SDF4, SENP5, GFPT1, SARS1, HERPUD1, TRA2B, TSC22D2, CA2, EIF5, MARCKSL1,
SLC39A1, TMEM63A, RBM6, HEXA, CA1, FBLN1, FLII, PLXNB2, LITAF, CCT4, CTNNB1, ACIN1, ADH1B, ADH1A, MLEC, CNN1, APEX1, LRPPRC, FDPS, TNC, DRAP1, YLPM1, RPLP2, KTN1, CCN2,
HADHB, AP1M2, MT-ATP8, IGKV1-5, PHB2, PPP1R1B, LASP1, DYNC1H1, LAMC3, LAMC1, MDH2, IRAK1, SERPINE2, PDLIM1, CAPNS1, KPNB1, RTN3, PKP2, UGP2, SYDE2, PDIA6, PDIA4, CD164, DNASE1L3, DDX41,
FABP1, EPS8L3, ARPC1A, NEK10, JUNB, CELF1, DDB1, FUCA1, H1-10, SNORA29, ZNF207, IDH2, SQOR, PTMAP7, IMPDH2, CDH1, RNF213, SEPTIN9, SEPTIN7, SEPTIN2, YARS1, SARAF, KDELR1, ST14, PLEC,
MVP, CYB5R3, BCAR1, CD99, CD9, DNM2, TRAP1, SERPINH1, RNF10, COX4I1, UQCRC1, NDRG1, NDRG2, SRSF3, SRI, EIF2AK1, PIGT, TALDO1, CDK5RAP3, MEP1A, ARHGDIA, CES2, FAM3D, ERBB2, ERBB3,
SMPDL3A, RPL36A, SPDYE3, CLTC, CPNE1, DNMT3A, SNRPB, EFHB, IFITM2, RTCB, ATP6AP1, RBBP7, NARS1, REG4, RPS13, RPS12, RPS17, RPS15, RPS18, PTPRF, CLDN7, IRF2, IRF7, DHCR24, TNFRSF1A,
LRP10, ARF6, ARF4, CD46, ANXA11, POLR2A, IGLJ3, ANKHD1, SUMO2, HLA-DRA, VAT1, RPL11, MORF4L2, SAT1, GDF15, MYH14, ADAR, CAPRIN1, CREBZF, APOBEC1, CFTR, PCBP2, PCBP1, TRMT1, CREB3L1,
MARS1, MYOF, PSME3, TAGLN2, CLSTN1, PABPC4, GSTK1, RRBP1, SERBP1, PPM1G, C3, CS, PPP1CB, PPP1CA, NUCB1, ARPC5, ITPR3, DDX17, NCLN, NPIPB3, CRYBG1, CST3, CCND1, RPS27A, SERPING1,
CYC1, HSPA5, HSPA9, HNRNPDL, RPN1, ZNF600, TMSB4XP4, SEPHS2, SLC25A5, KIF5B, RPS7, VDAC2, RPS8, RPL29, RPL27, RPL26, RPL21, RPL23, ACSL5, TMPRSS4, COL3A1, F11R, SLC2A3, CEACAM1, MCRIP2,
FMOD, STX17, GOT2, TMEM106C, PEA15, BZW2, GPR35, CD300LF, CAPN1, PRRC2C, TKFC, GPX4, LRRC75A, EIF4H, SND1, BGN, APH1A, SUCLG1, ATRN, FBL, ITGA3, ITGA5, ITGA6, IGF2R, CRTAP,
CFD, CFB, AAGAB, GSDMD, PTPN18, CHMP3, RPL36AL, ENTPD6, MPDU1, LPCAT3, PECR, DDIT4, NPC2, ETHE1, FCER1G, BTG1, PSMB7, PSMB4, PSMB2, PSMB1, TAP1, SELENOF, ST7, TEX28, NBL1,
MCL1, FKBP1A, RPL17P9, EPB41L2, WNT2, PCNA, PCNP, DENND2D, PPT1, SAFB, GBX2, ADAM15, DYNC1I2, TMC5, LAMB1, MGA, MGP, SAMD4B, ABI1, TIMP1, C4B, NUCKS1, PLA2G2A, BACC1, CYFIP1,
REG1B, KLHDC2, SPATA17, HLA-G, SLC7A1, ABLIM1, COX5A, TRMT112, PDXK, INSL5, SLA, TPD52L2, PLOD3, KCTD12, SLC25A37, SLC25A38, TUBA1A, SSRP1, ANAPC5, PSMD13, RTF2, EXOSC10, CALU, DHX29, PPA1,
NUP62, DCC, TLE5, INTS11, PDHA1, CD247, SEL1L3, CALCOCO1, RGS5, RGS1, RGS2, CD27, MRPS2, IFI30, FAT1, LSM4, H1-3, H1-5, BLOC1S1, SLC38A2, NID1, HNRNPAB, HNRNPA3, HNRNPA0, CTSH,
CTSC, CTSZ, PDPN, UBA2, GLUL, MYO15B, BLTP2, CACTIN-AS1, USP11, UBAC2, SLC35E2B, KLC4, TSPYL1, SI, NDE1, NUDC, DEFA6, SYNPO2, AGAP4, YWHAH, PLD3, DOCK1, SCNN1A, PPIF, NAA50,
PI3, ARL2, RRM1, TF, TG, CYP3A5, SRSF11, SLC4A2, ITGB5, USP36, FGA, MAP3K20, RNASEH2C, MAOA, C1QBP, HNRNPL, GOLGB1, GADD45B, HERC2, MKNK2, LRP4, LRP5, MAP7, YY1AP1, HLA-DQA2,
TRAPPC1, TUG1, NADSYN1, UBTF, RELA, COPS6, COPS5, FAM168B, UGDH, EGR1, DNASE1L1, SFRP2, CEMIP, AADAC, COL6A1, MORF4, DNPEP, NSA2, DDX24, P2RX5, ZCCHC14, DST, CAPZA1, AP2B1, CHERP,
KIAA0753, COMT, LTA4H, MS4A1, DSC2, SOD2, SOD1, RANGAP1, VWA1, CCL19, SERPINA3, ANP32B, ANP32CP, NEDD8, LMOD1, RAB5C, COX6C, OGT, HCLS1, AUP1, RIC8A, RPS26, RPS21, CHMP1A, PREB,
GLG1, EMP2, EMP1, VHL, UBE2G2, WDR6, COX6A1, SNX32, KRTCAP2, MAB21L2, HSD17B2, HSD17B4, PEBP1, CBX5, CBX3, PFKP, PFKM, SSR1, SSR2, SSR4, APOC3, HM13, CHURC1, CKAP5, BCL2L1,
PCMT1, TMEM50A, TMED3, TMED9, FASN, HNRNPM, HNRNPD, CD52, CD53, H4C5, H4C8, H4C13, CTBP2, MFSD11, NAXD, SERINC3, TPSB2, DCAF7, RBCK1, OAZ2, DVL3, ACO2, PDXDC1, CAMK2G, WDR45,
WDR46, MKRN1, ACO1, MCAM, KLF2, VPS29, PCYT2, PHGDH, PTPRCAP, NOP14, VPS52, DNAJC19, EDF1, NUP210, CDHR5, HARS1, MTFR1, HSPA1B, PTGIR, NR2C2AP, AP3M1, LAPTM4B, ESYT1, ESYT2, CXCR4,
MTHFD2, MAT2A, AQP8, POM121, GATAD2A, S100A14, S100A16, DQX1, UBL5, EHF, HSD17B12, HSD17B11, MT2A, PSMD4, PSMD2, COPS7B, CERKL, YEATS2, HDAC2, SRCAP, SYNM, LCT, RSL1D1, POLE3, UBE2L3,
NOL4L, PLAT, ZC3H18, DHX9, GRINA, LRPAP1, SMAD3, PNP, PNN, SYPL1, ADNP, IGFBP5, PMS2P5, PAGR1, ARHGAP27, GNA11, MFGE8, CCL20, CCL25, CUX1, CSNK1A1, LDLR, TFG, FDCSP, CITED2,
LLGL2, MARCKS, STAT6, CHMP2B, CHMP2A, PHC2, H2AZ2, H2AX, H2AZ1, GRK2, APOD, APOE, HP, ECE1, CAV1, LMNB2, LMNB1, MRPS22, HS3ST1, ZNHIT1, ATP5PF, ATP5ME, ATP5PD, ME2, ATP5F1E,
ATP5F1D, MPZL1, NHERF2, KRT10, MIA3, TMEM259, TM9SF1, TM9SF2, SPATS2L, ACAA2, ACAA1, ARIH2, CMTM2, LAD1, CLK3, MTO1, SPATA33, SNHG12, CYBA, ARHGAP45, HSF1, FCN1, GPR15LG, IREB2, CSPG4,
FOSB, PSMA3, PDCD4, ARFGEF2, ITPRID2, ATP5IF1, TMEM54, LRATD1, MGST1, WDR77, PRPF6, DMBT1, AGRN, BAG6, MYL12B, NAP1L4, KANK2, ABHD2, GTF3A, PTPA, CSF3R, PTGDS, ANKRD36, AK2, TBCA,
ITLN1, NOC2L, LRRFIP1, H3C10, ERP29, IPO5, RAB8A, CMPK1, PLOD1, RAD21, TST, MST1, FUT6, FUT8, ATP5MF, SF1, MT1A, NAE1, MGAT1, MGAT5, MMP2, IRF2BP2, UBAP2L, SUPT7L, LTAP1,
PURA, GSK3A, RNF220, FGF17, TMX2, ERAL1, H3-4, NAPRT, MMUT, ATP6V0C, NAT10, ALDH2, ASAH1, PARP4, CD81, CD82, PTBP3, ARL6IP5, LONP1, RCC2, PRKAR1A, MAVS, TK1, CIB1, SVIL,
UQCRH, ATP6V0D1, NNMT, AKAP8L, PSMA1, PSMA5, SLC34A2, CCNI, CCNK, NCKAP1, TMPRSS15, PSG11, SMG7, TOMM7, EIF3I, EIF3K, EIF3M, RALY, DNAJB6, GRSF1, INPP5D, RBM8A, CAST, ANXA1, ANXA6,
M6PR, PMS2, NXF1, FAF2, PGM1, RPL35A, PPP1R12A, VPS35, THY1, TARDBP, IL32, GATC, CDCP1, IL18BP, CLN3, UCHL1, PXDN, NPEPPS, DEPP1, HNRNPH3, HNRNPUL2, TXN, UROD, LPP, KIF1C,
CTDSPL, TMEM87A, GPD2, NEFH, EIF4EBP2, MMADHC, HAX1, PLS3, XPO1, DBNDD2, NOLC1, CIRBP, DBI, TCF3, PPP5C, RUSF1, AXIN2, CSTB, CD37, SEC16A, ACAD9, GALE, CSNK2B, CEBPD, FXYD5,
RBP2, RCN1, RHOC, NR2F1, HSPE1, CTTN, TPR, TMED10, PRSS23, TP53, WAC, RBFOX2, FARSA, TOP2B, TOP2A, ECPAS, SDC1, SNRNP70, IDH3B, GADD45GIP1, BSDC1, FOLH1, COTL1, CENPO, MACC1,
NR4A1, NDUFB4, RBM39, EPHB2, C12orf43, GABARAP, NPDC1, CIZ1, NBEAL2, HARBI1, C19orf53, TNFSF4, TPP1, MAP2K2, ATP5MC3, ATP5MC2, PSMF1, UBE2Q1, SPN, GOLIM4, ATP2A2, GAP43, RNF114, MLF2, CFLAR,
HLA-DPA1, RAC2, DNAJA2, DNAJA1, UTRN, DGLUCY, MYO1D, MYO1B, LGALS9, LGALS1, TRNT1, TAX1BP1, CAPG, MPI, ZFP36L1, ADH4, REPIN1, IL6ST, LIMD2, SLC37A4, HLA-DRB4, AAMP, PTK2, DDX21, STOML2,
FBLIM1, PTCD3, UBE2I, GPAA1, SLC44A2, SLC44A3, C1R, MUC20, MISP, ACTR3, ACTR2, GDE1, LARP1, CDKN1A, TMEM123, SLC35B2, S100A9, S100A8, S100A4, TCFL5, PMS2P1, RUVBL1, SHE, IFI6, ENSA,
KIF23, YY1, COPG1, NAMPTP1, PLK1, MAGED1, MAGED2, NDUFV2, AURKAIP1, PFDN5, HMGN1, EFTUD2, PLP2, CPSF7, FERMT1, CD68, CSNK1D, EHBP1L1, SERPINF1, SREBF2, SREBF1, HEPH, EVL, RGPD4, RAB2A,
CA13, RAB25, ARRDC3, TNS1, TMEM214, TPM4, ETFA, TGFBR2, YKT6, TJP2, CANT1, PNRC2, SMCR8, TACC1, KIF20B, MKI67, ADRM1, RPL39, RPL36, RPL34, GUCY2C, BHLHE40, PARM1, FCGRT, TSC22D3,
PPP1R8, IARS1, CXCL8, UBE2H, NDUFA1, NDUFA8, NDUFA9, ASMT, EIF6, ANKRD10, MYD88, H2BC5, H2BC14, H2BC10, H2BC12, TNFAIP1, SDCBP, EBNA1BP2, SLC39A8, SLC39A5, SLC39A7, SCAF8, RBM5, RBM4, RBM3,
COA3, UFC1, ALYREF, VAMP3, CORO1B, CORO1C, CORO1A, WASF2, TNFSF13, CCT2, ASPH, WNK1, TOB1, TNIP1, ATP1B3, ATP1B1, SNX2, SNX5, FABP4, FABP5, FABP2, SELENOW, NEU1, HLA-DPB1, CNN2,
EIF5B, EIF5A, SH3BGRL3, MACF1, HEXIM1, STAU1, HP1BP3, MSN, COL8A2, PNISR, LILRB5, KSR1, AP3D1, CDC42, C6orf58, VEZF1, DLD, NUDT4, LARS1, EPHX2, SLC16A3, ARHGAP32, HIF1A, PRKAB1, DDR1,
DSG2, PEX19, CALN1, FASTKD4, RNF43, MTTP, NCOR2, NCOR1, NUP210L, LRRC59, AP1M1, PSMC3, MARCHF6, CDKN2B, CCL2, MATR3, ATG13, FRMD8, MCM5, MCM4, MCM2, CSH2, PDZD9, NF1, PPP1R11,
ZNF816, NIBAN2, RNPS1, CCNB1, TPD52, LIMA1, GBF1, MDH1, AKT1, AKT2, KRT28, KRT26, KRT27, KRT24, KRT25, SRP14, C17orf58, DPEP1, PDLIM3, ZDHHC9, TM4SF1, TM4SF4, RTN4, IER2, IER3,
PKP3, RAMAC, NOXO1, ATXN7L3, RAB10, RAB13, RAB1A, TMEM248, SON, GAK, NECTIN2, EHD1, UGT1A1, CD163, MUC1, UQCRFS1, DPAGT1, CROCC, PRMT5, TMEM176B, GCDH, SPINK1, PLIN4, PLIN3, MLXIP,
AKR1C3, RAB5IF, GNL3, MTDH, H1-0, CLU, CHAMP1, COQ8A, LMAN2, PRPF31, IDH1, RPS15A, DUS3L, IFITM3, CUTA, ADGRE5, IFITM1, LIPH, MRPL41, SLC26A2, SLC26A6, ARFGAP2, GIP, PAICS, AKAP12,
ARHGEF5, ARHGEF1, LCE1D, JTB, SUPT6H, IMMT, SLC6A8, SEPTIN1, KDELR2, INTS15, WIPI2, ALB, NFE2L2, NFE2L1, ZC3H11A, SRMS, CD93, SOX4, TGOLN2, INHBB, MALL, CD5, CD6, ABCC3, RYR3,
GOLGA4, PTMS, RAD23A, LAPTM5, COL4A2, COL4A1, ATP6V0E1, RETSAT, MYBL2, TUFM, PSMA6, MBNL1, SRSF5, SRSF6, SRSF1, SF3B3, NHP2, HDHD3, AKAP1, EIF2A, DNAJC5, PMPCB, PMPCA, NEO1, GUK1,
ATP5MG, CARS1, ARHGDIB, USH1C, UCP2, HBA2, PPP1R15B, NDUFS1, NDUFS2, NDUFS5, NDUFS7, ATP9A, CLTA, PYCR1, LIPA, LIPG, LINC01560, ACOT7, SECTM1, RBBP4, GSPT1, TENT4A, NAMPT, CAPN10, COX7C,
MPRIP, CHORDC1, MLLT6, OAS1, SAXO1, UBAP1, GNAI2, GNAI3, GGT5, PTPRC, PTPRA, MAP1LC3B, EIF4A3, C5orf58, C5orf52, LTBP4, LTBP3, MLPH, SLC25A11, VIP, COX6B1, RAB11A, RAB11B, CLDN2, MRFAP1,
IRF6, UNG, PARK7, GUSB, PPP4R1L, IDH3A, CCNG1, DAP, BBS1, PIK3CA, MAX, MAF, ARF3, RAB11FIP1, CD48, CD44, ARGLU1, GKAP1, SMARCA4, CD79A, GFUS, MAPKAP1, APMAP, TMSB4XP8, PTP4A2,
PA2G4, POLR2E, TMEM230, WASHC1, TMCO1, PEPD, ZIC3, SGK1, ACP1, ACP2, AIFM1, CDK4, CDK9, PRKCA, ILK, NSF, F8A2, CENPB, PLEKHA7, ADGRG1, SYVN1, SLCO4A1, PGD, IVNS1ABP, IFRD2,
HSPB6, SF3A1, SF3A3, RANBP1, TMEM9, CEMIP2, FAU, RSRP1, OAT, TRIR, LSP1, CNOT1, CNOT6, SLC12A7, SLC12A2, STK24, NELFCD, LENG8, ATP5PB, DVL1, PSME1, ZMYND8, S100P, S100G, POLD1,
POLD2, ID3, ID1, SH2B1, CYB5B, PCK2, MRPL37, SAA1, POR, MON1A, RBM42, CYP2S1, C5, CP, SH3D19, AP3B2, SPAG7, NFKBIA, PPP1CC, SRP9, ZYX, SRPRA, PPP2CA, ARPC3, ARPC2,
CDC50A, PGRMC1, NSUN5P2, CMAS, HSBP1, MGLL, MUC3A, COPA, COPE, H2AC21, HAL, SFPQ, WBP11, SLC35A2, RBPMS, TNPO3, PDPK1, PRG1, LTB, LTF, PROM1, TXNRD1, MCM3, COASY, IQGAP1,
TUBA4A, PCCB, BMPR2, ATP6V1G2, AIMP2, CYCS, DDX3X, GPX1, MYC, HADH, ALDH9A1, CCND2, TAF10, TAF15, FH, LAMA4, DYNLRB1, CCN1, ABO, ARAF, C1QC, C1QA, SRP72, ABHD14B, MAGI1,
LY6E, SERPINA1, SCAMP2, SCAMP3, THBS1, DSTN, GOLM1, FCMR, SCP2, ARMC5, ACTL6A, DAP3, FOXC1, SHROOM3, ASB2, DMAC2, PRELID3B, SDCBP2, VASP, PAPOLA, SLC25A1, USP48, VDAC1, TAPBP, RPL24,
TRIM31, NEURL1, TFF3, TMPRSS2, GTF2I, APOBEC3C, CCNL2, NOMO1, SLC2A1, CREBBP, SF3B1, SF3B2, MLN, ADD3, ADD1, AKNA, SRGN, IK, NDUFB10, STMN1, ELOVL5, DUSP6, DUSP1, SUMO3, SPCS2,
ZG16, LDB1, LIN9, CADM3, CAPN6, CAPN2, PRRC2A, TBC1D3P2, CLDN12, C1GALT1, FKBP4, FKBP8, FKBP9, TYROBP, SNU13, GPX3, PARVA, ST6GALNAC1, ARID1A, YIPF2, SPTAN1, EFNB1, USP4, BLCAP, MYO5B,
GBP2, STAT3, STAT1, ALDOB, CPS1, BET1L, VCAN, CAVIN1, ITGA1, LPCAT1, ALPI, ATP5F1C, ZBTB7C, VPS28, TSPAN13, PHGR1, DHRS11, PBLD, IRAK1BP1, HSD11B2, NCOA4, FBN1, NID2, CTSE, FERMT2,
VWF, GSTA1, MXRA8, SLC37A1, FGB, ITGA11, CAMLG, TRAPPC9, SST, PTGR1, ZDHHC20, EEA1, HMGCS2, UGT2B17, SMIM24, TNXB, TNXA, CTNNA2, AKR1B10, H3-5, KASH5, ACE, ATP5PO, SLC40A1, CPE,
MGST3, TRIM25, PSPC1, MME, ADIRF, TXNL4A, PAFAH1B1, MT1E, MT1G, BLVRA, F13A1, GLRX, AKR1A1, ZC3H4, CLCA4, PRAP1, RBKS, DGAT1, UQCRQ, CHP2, GUCA2A, CBR1, MS4A12, PLS1, APOA1,
PRDX5, C1orf35, RNASE1, NDUFB1, UGGT1, CYBRD1, FBN2, CORO2A, LUZP1, MRC1, MYO1A, CYSTM1, CCDC32, HBB, STX7, NKTR, COPG2, SMC1A, CRIP1, GCC1, C1QB, MYL6B, FBXW5, ABHD14A, ZNF518B,
CA4, COX6A1P2, MTHFD1L, VAMP8, CRYL1, CMBL, FABP6, EML6, CHGA, SULT1A4, SULT1A1, SULT1A2, APOA4, ATP5MK, SLMAP, SPINK4, PLIN2, ADA, CEP63, BYSL, VWA5B1, QRICH1, SLC5A1, ENAH, FAM3B,
HINT1, LIPF, COX7A2, MTHFD1, PIK3CG, UGT2A3, CLGN, ARHGAP4, ANXA13, RPS26P6, CXCL14, SAT2, PGC, NDUFC2, SLC9A3, HEBP1, PRR13, PSME2, CYB5A, PCK1, COXFA4L3, DAD1, COX8A, IQGAP2, RPS27L,
MDK, TFF1, HIP1R, CYP2C9, RBL1, PDS5B, ATP5MC1, HRNR, CLDN15, FBN3, METTL18, CREB3L3, ACE2, AKR7A3, MS4A8, FBP1, CDHR2, ITLN2, DNASE1, MEP1B, CCDC62, NRIP2, SNAPC4, WFDC2, VNN1,
GATM, KHK, TM4SF20, CYP3A4, TFF2, SLC2A5, PTPRU, PGK2, NACA3P, KRT4, KRT77, MTMR6, KIF5A
